Familial infantile bilateral striatal necrosis
Homo sapiens, Orphanet rare diseases and associated genes

Familial infantile bilateral striatal necrosis is the familial form of infantile bilateral striatal necrosis (IBSN), a syndrome of bilateral symmetric spongy degeneration of the caudate nucleus, putamen and globus pallidus characterized by developmental regression, choreoathetosis and dystonia progressing to spastic quadriparesis.

Identifier: ORPHA:225154
Parent terms: is a Infantile bilateral striatal necrosis

Associated genes (4):
- ADAR (adenosine deaminase RNA specific): disease-causing germline mutation(s) (loss of function), PMID:24262145
- MT-ATP6 (mitochondrially encoded ATP synthase 6): disease-causing germline mutation(s)
- NUP54 (nucleoporin 54): disease-causing germline mutation(s), PMID:36333996
- NUP62 (nucleoporin 62): disease-causing germline mutation(s)
